Hematopoietic cell, Undefined
Homo sapiens, CellMarker 2.0

Cell Ontology: CL:0000988
Papers: CD133 positive progenitor endothelial cell lines from human cord blood. Cytometry. Part A : the journal of the International Society for Analytical 2011 (PMID 21710642) | Sustained zinc release in cooperation with CaP scaffold promoted bone regeneration via directing stem cell fate and triggering a pro-healing immune stimuli. Journal of nanobiotechnology 2021 (PMID 34247649)
Tissue: Undefined
Condition: normal

Marker genes (2):
- CD79: experiment (PMID 34247649)
- PTPRC (protein tyrosine phosphatase receptor type C): reported as CD45; experiment (PMID 21710642)
